Disease: epilepsy, familial adult myoclonic, 1
Species: Homo sapiens
Database: GenCC gene-disease validity submissions
Identifier: MONDO:0010985

Genes (1):
- SAMD12 (sterile alpha motif domain containing 12): strong (autosomal dominant, Labcorp Genetics (formerly Invitae)) PMID:29507423 PMID:29939203; limited (semidominant, PanelApp Australia) PMID:29507423 PMID:30194086
